# HBP1 (HMG-box transcription factor 1)

Organism: Homo sapiens
Source: ChEA3, GTEx co-expression library
Content: the 300 genes whose expression follows the factor's most closely across GTEx samples

Co-expressed genes (300):
CDYL, SNW1, ARIH1, STAG1, SEC24B, KDM5A, WDR70, SLAIN2, KDM3B, ZFYVE1, KDM7A, WDR26, BACH1, NAT14, TOX4, CTBP1, CRNKL1, PIAS1, B3GAT3, ZNF766, ZNF410, SP1, DHX8, RNF169, NIPBL,
EAPP, FBXO38, SIN3A, ZNF800, HECA, ZBTB16, DDX19B, WAPL, FOXN3, CAST, ZNF407, MORN4, NRSN2, GDI1, CREBRF, ARNT, FOXJ2, TCP11L2, GAPVD1, SYF2, MED13L, CCDC106, ATP6V0E2, CDIP1, GATD1,
ABRAXAS1, KDM6A, ATAT1, PRXL2B, CDKAL1, DENND6B, STMN3, FOXO3, ZNF16, MMADHC, MID2, XRN1, ZNF398, CPT1C, DYM, MED13, ATXN3, DDX59, PROKR1, HAPSTR1, TRAF6, REEP2, KHDC1, CREBBP, NFATC3,
TTBK1, PPM1D, CRMP1, DHX40, BEX4, CHST10, ZSCAN25, KIF1A, FHIP2A, EVL, ZW10, OSER1, CHRAC1, FNIP1, FDX2, PIK3CA, TMEM121, AGK, NR4A2, TSG101, STX17, SCAF8, SIRT1, HAGHL, POLR3C,
KAT5, SCYL3, MEGF8, CCDC174, GDAP1, SCAMP5, ZNF264, ABHD14A, ELF1, GNAO1, RAB5B, GABBR1, DCAF10, KBTBD11, MARCHF7, MBD3, DCLK2, BAIAP2-DT, ABI2, TVP23A, ZNF582-DT, DEDD, TCEAL2, ATP13A2, SH3GLB1,
MAPK11, KATNA1, LRRC4B, ADGRB3, BEX2, BNIP2, KDM3A, TMEM126B, IGIP, BRSK1, MLF2, NSMCE2, TBC1D15, SAMD12, TMEM132A, SSBP4, NCK1, MORC3, SLC35B4, ATP7A, CACNG7, MAPK10, ATXN1L, SMAP1, TUBG2,
FBXO44, B4GALNT4, RIOK3, SLC25A22, KLF11, ASIC1, FANCE, FAIM2, KIF3B, AGAP3, EFL1, LMTK3, BEX3, RNR2, DLG4, R3HCC1L, SLC22A17, APC2, NYAP1, PRPF18, ATF7IP, NOVA2, CALCOCO2, TUT7, CLIP2,
ASPHD1, CELF4, AP4E1, ELF2, ARID2, RAB39B, NUB1, SYT11, MED30, ZC3H10, ALKBH1, JAK1, ABAT, MGAT3, MYNN, ASXL2, HELQ, CEND1, ARHGAP44, BEX1, MFSD11, TLK2, TMEM59L, FBLL1, CORO2B,
SF3A1, FBXO2, PTPRN2, BRINP1, LSAMP, CADM2, TAGLN3, MAGEH1, PARD3, DPYSL2, FMN2, AFG2B, SNAP23, ZNF195, NIM1K, WDR17, GDAP1L1, ATG14, BEX5, ABCB8, SV2A, TFDP2, TBC1D23, JPH4, JAKMIP2,
MKLN1, NKIRAS2, KNDC1, ZNF383, P4HTM, FAM169A, CPNE6, FBXO41, PNRC1, BRD4, NALF1, ATCAY, SNPH, HCFC2, RIC1, TBC1D24, JAK2, STK3, TRIM2, TCEAL7, ASTN1, SP2, DUSP11, BUD13, GABRB3,
KIRREL3, FAM171A2, ZNF143, SNAP29, SMNDC1, B4GAT1, TMX2, RNFT2, CASKIN1, BRD3OS, MIF4GD, PIANP, KIF3A, ZNF428, PYCR3, CTNND2, GDF11, MAP6, CAPN7, COP1, GID4, GNB1, ACOT7, TMEM14A, NRBP1,
NAF1, FAM171A1, TMEM179, NUP153, APBA1, CELF5, ENTPD6, SEPTIN3, GTF2B, DIAPH2, EPB41L1, AARS1, GRIA2, EP300, USP11, CIT, ITM2C, MAPK8IP2, RIPPLY2, IQGAP1, MCMBP, PGBD5, BECN1, PLEKHA6, FRRS1L
